Organism: Homo sapiens
Source: GenCC gene-disease validity submissions

Genes (1):
- HDAC4 (histone deacetylase 4): limited (unknown, Labcorp Genetics (formerly Invitae)) PMID:150935 PMID:15537544

Disease: 2q37 microdeletion syndrome
Identifier: MONDO:0010886
